GO term: t-circle formation
Species: Xenopus tropicalis
Database: Gene Ontology annotations
Description: A telomere maintenance process that results in the formation of a telomeric circle, or t-circle. A t-circle is an extrachromosomal duplex or single-stranded circular DNA molecule composed of t-arrays. T-circles are involved in the control of telomere length via alternative-lengthening of telomeres (ALT) pathway and telomere rapid deletion (TRD).
Identifier: GO:0090656
Synonyms: telomeric circle formation
Parent terms: is a formation of extrachromosomal circular DNA; part of telomere maintenance via telomere trimming
Aspect: biological process
Evidence codes: IBA biological aspect of ancestor; IEA electronic annotation

Genes annotated directly (3):
- slx1a (SLX1 homolog A, structure-specific endonuclease subunit): acts upstream of or within, IEA
- slx4 (SLX4 structure-specific endonuclease subunit): acts upstream of or within, IEA
- xrcc3 (X-ray repair complementing defective repair in Chinese hamster cells 3): involved in, IBA
